GO term: taurine transmembrane transporter activity
Species: Rattus norvegicus
Database: Gene Ontology annotations
Description: Enables the transfer of taurine from one side of a membrane to the other. Taurine (2-aminoethanesulfonic acid) is a sulphur-containing amino acid derivative which is important in the metabolism of fats.
Identifier: GO:0005368
Parent terms: is a sulfur compound transmembrane transporter activity
Child terms with annotated genes: taurine:sodium symporter activity (3); ABC-type taurine transporter transporter activity (1)
Aspect: molecular function
Evidence codes: IDA direct assay

Genes annotated directly (1):
- Slc16a6 (solute carrier family 16, member 6): enables, IDA PMID:35257743

Further genes annotated to more specific terms (4):
- Slc36a1 (solute carrier family 36 member 1)
- Slc6a11 (solute carrier family 6 member 11)
- Slc6a13 (solute carrier family 6 member 13)
- Slc6a6 (solute carrier family 6 member 6)
